Organism: Bos taurus
Source: Gene Ontology annotations
Aspect: biological process
Evidence codes: IEA electronic annotation

Genes annotated directly (1):
- C5H12orf57 (chromosome 5 C12orf57 homolog): involved in, IEA

GO term: third ventricle development
The process whose specific outcome is the progression of the third ventricle over time, from its formation to the mature structure. The third ventricle is the narrow cleft inferior to the corpus callosum, within the diencephalon, between the paired thalami. Its floor is formed by the hypothalamus, its anterior wall by the lamina terminalis, and its roof by ependyma, and it communicates with the fourth ventricle by the cerebral aqueduct, and with the lateral ventricles by the interventricular foramina.
Identifier: GO:0021678
Parent terms: is a animal gross anatomical part developmental process; part of ventricular system development
